axon hillock
Homo sapiens, Harmonizome dataset COMPARTMENTS Text-mining Protein Localization Evidence Scores

Portion of the neuronal cell soma from which the axon originates. (Gene Ontology, GO_0043203)

Set type: cellular component
Association: protein-cellular component associations from automated text-mining of biomedical literature
Measurement: association by text-mining

Genes (67):
RETREG3, MARCHF7, MRRF, HEXA, HTR1A, ENOX1, GAD2, CDH7, RANBP3, CDH19, FRY, RPL26, SCN10A, KCNC4, PTPRR, CALB1, KCNA6, ASIC2, NFKBIZ, TGS1, ANK3, CDH4, CRHR2, INVS, UTRN,
TXNL4B, TNR, DAND5, PVALB, FGFR4, KCNC1, NFASC, SCN3A, STAU1, DMD, ANK2, NEFM, CPEB1, ACHE, GJD2, KCNA2, KCNA1, GUK1, SCN8A, IDUA, SLC6A1, FGFR3, CRHR1, TRPC6, DCTN2,
HTR3A, CA1, ST8SIA2, HLA-E, TH, GPHN, GABBR1, ACTB, TRPC1, ANK1, SLC2A2, TPM3, ACTG1, NDUFB11, BCS1L, FGFR2, FGFR1
